Organism: Gallus gallus
Source: Gene Ontology annotations
Aspect: biological process
Evidence codes: IEA electronic annotation

Genes annotated directly (1):
- A0A8V0YWF9: involved in, IEA

Further genes annotated to more specific terms (231):
THADA, RGN, TRPC3, LOC100859230, KCTD7, KCNH1, TMC6, ENPP1, CHP1, LETM1, RYR2, TRPA1, SLC41A1, MCOLN1, SLC39A8, CACNA1D, RMDN3, STOML2, ATP6V0D1, IREB2, CALB2, ATP2B4, DRD4, CHERP, TRPV4,
ANXA5, MICU2, NT5E, ANXA1, PDZD8, CYBRD1, ATP2A2, SCNN1D, CAV3, AFG3L2, SLC17A8, TMPRSS6, SFRP4, ATP2C2, MICU3, LOC100858256, ATP12A, SLC8B1, CD40, ITPR3, ATP2A1, BAK1, CA12, RHCG, CALCA,
HSP90B1, SLC12A5, SLC11A1, RAP1GDS1, DHRS7C, COX16, ANKH, ATP13A5, SLC39A6, SLC34A2, SLC30A10, TMCO1, ATP7B, ANXA11, SLC8A2, EDN3, PACS2, KCNK16, CALB1, ANXA4, COMMD1, TRPC4, SMAD5, HERPUD1, ATP13A2,
CISD1, NPTN, CASR, ATP1B3, KCTD17, MCU, MAIP1, SELENOK, CYB561A3, SLC35G1, PLN, FTL, ANXA8L1, FGF23, ATP13A4, SCNN1G, CNNM1, SLC1A1, SCARA5, WNK1, HEPH, MYC, GDF2, ABCC6, ITPR1,
LOC101748756, CASQ2, TRPC6, SLC24A2, SLC30A1, ENPP3, NCOA4, CNNM2, CCDC47, FBXL5, CACNB2, ATP2B2, WNK4, GCM2, CHRNA7, TMEM163, NUBP1, SLC30A7, TFRC, SYNPO, VAPB, TRPC7, MCUR1, CIB3, CDH5,
STIM2, SELENON, CDH23, TMEM174, CNNM4, PKHD1, BMP6, TPCN2, STC1, FTH1, STC2, B2M, SLC34A1, WFS1, SLC24A4, ATP2A3, DMTN, SLC9A3, ASPH, ARF1, ATP7A, SLC30A9, ATP6V0A2, RHCE, GLRX3,
KCNJ13, OSBPL2, CBWD1, HCRTR2, A0A8V0YBI2, TMEM199, SV2B, A0A8V0ZBY8, VPS54, OTC, TMEM94, ATP6V1A, EDNRB, FRRS1, ATP13A1, SLC30A8, TF, NPPC, EDN2, SLC24A3, ANXA2, SLC39A9, RYR3, KCNA1, CP,
RHBG, HMOX1, SCNN1B, PICALM, CACNB4, XPR1, A0A8V0YTP2, CAV1, BMP2, TRPC5, A0A8V0X7R9, SLC24A1, ANKRD9, STIM1, ATP2B1, YWHAE, ACO1, PTH, CAV2, SMDT1, ATP1A3, ISCU, ATP1A2, ANXA13, SLC30A5,
KCNH2, SLC39A13, ANXA7, ALPL, KCNQ1, ATP6V1G1, ABCB7, SLC24A5, TGM2, TMEM165, SCNN1A, SLC40A1, MT3, KCNMA1, ATP2C1, RHAG, EGLN1, ATP1B1, ANXA10, MCUB, SLC11A2, HEPHL1, MT4, ANXA6, CYB561,
PSEN1, PSEN2, ATP1A1, TMEM203, CLCC1, STK39

GO term: inorganic ion homeostasis
Any process involved in the maintenance of an internal steady state of inorganic ions within an organism or cell.
Identifier: GO:0098771
Parent terms: is a chemical homeostasis
Child terms with annotated genes: intracellular iron ion homeostasis (41); intracellular zinc ion homeostasis (18); magnesium ion homeostasis (8); phosphate ion homeostasis (14); chloride ion homeostasis (5); copper ion homeostasis (6); manganese ion homeostasis (4); calcium ion homeostasis (128); potassium ion homeostasis (13); sodium ion homeostasis (13); multicellular organismal-level iron ion homeostasis (8); ammonium homeostasis (6)
